microRNA set: DDHD1
Species: Homo sapiens
Database: miEAA, NPInter mature

microRNAs (1):
hsa-miR-181b-3p
